N-acetylneuraminate metabolic process
Mus musculus, Gene Ontology annotations

The chemical reactions and pathways involving N-acetylneuraminate, the anion of 5-(acetylamino)-3,5-dideoxy-D-glycero-D-galacto-non-3-ulosonic acid.

Identifier: GO:0006054
Synonyms: N-acetylneuraminate metabolism
Parent terms: is a amino sugar metabolic process; is a carboxylic acid metabolic process
Child terms with annotated genes: N-acetylneuraminate catabolic process (6); N-acetylneuraminate biosynthetic process (3)
Aspect: biological process
Evidence codes: IC inferred by curator; IEA electronic annotation; IMP mutant phenotype; ISO sequence orthology; ISS sequence or structural similarity; TAS traceable author statement

Genes annotated directly (9):
- St6gal1 (beta galactoside alpha 2,6 sialyltransferase 1): involved in, ISS; IEA; ISO
- Cmah (cytidine monophospho-N-acetylneuraminic acid hydroxylase): involved in, IEA
- Nanp (N-acetylneuraminic acid phosphatase): involved in, IMP PMID:30382946; IEA
- Slc35a1 (solute carrier family 35 (CMP-sialic acid transporter), member 1): involved in, IMP PMID:30382946
- Gne (glucosamine (UDP-N-acetyl)-2-epimerase/N-acetylmannosamine kinase): acts upstream of or within, TAS PMID:10103025 | involved in, IMP PMID:30382946
- Cmas (cytidine monophospho-N-acetylneuraminic acid synthetase): involved in, IMP PMID:30382946; IEA
- Nans (N-acetylneuraminic acid synthase (sialic acid synthase)): involved in, IMP PMID:30382946; IEA
- St6gal2 (beta galactoside alpha 2,6 sialyltransferase 2): acts upstream of or within, IC PMID:12603328
- St3gal1 (ST3 beta-galactoside alpha-2,3-sialyltransferase 1): involved in, ISS

Further genes annotated to more specific terms (6):
Amdhd2 Gnpda1 Gnpda2 Nagk Npl Renbp
